Organism: Homo sapiens
Source: Enrichr library BioPlex 2017
Set type: proteins that physically interact with the named protein or belong to its complex
Resource: http://bioplex.hms.harvard.edu/

Genes (31):
- ARHGEF6 (Rac/Cdc42 guanine nucleotide exchange factor 6)
- ARHGEF7 (Rho guanine nucleotide exchange factor 7)
- ATXN2 (ataxin 2)
- CCDC6 (coiled-coil domain containing 6)
- CDK5RAP2 (CDK5 regulatory subunit associated protein 2)
- CEP68 (centrosomal protein 68)
- DCP1B (decapping mRNA 1B)
- EDC3 (enhancer of mRNA decapping 3)
- GIT1 (GIT ArfGAP 1)
- GIT2 (GIT ArfGAP 2)
- LIMD1 (LIM domain containing 1)
- LPP (LIM domain containing preferred translocation partner in lipoma)
- MIB1 (MIB E3 ubiquitin protein ligase 1)
- MIOS (meiosis regulator for oocyte development)
- NUP54 (nucleoporin 54)
- PAK1 (p21 (RAC1) activated kinase 1)
- PAK2 (p21 (RAC1) activated kinase 2)
- PARVA (parvin alpha)
- PCM1 (pericentriolar material 1)
- PCNT (pericentrin)
- PDLIM7 (PDZ and LIM domain 7)
- PLEKHH1 (pleckstrin homology, MyTH4 and FERM domain containing H1)
- PLEKHH2 (pleckstrin homology, MyTH4 and FERM domain containing H2)
- PSTPIP2 (proline-serine-threonine phosphatase interacting protein 2)
- PTK2 (protein tyrosine kinase 2)
- PTPN12 (protein tyrosine phosphatase non-receptor type 12)
- QRICH1 (glutamine rich 1)
- RBMS1 (RNA binding motif single stranded interacting protein 1)
- SPECC1L (sperm antigen with calponin homology and coiled-coil domains 1 like)
- TRIP6 (thyroid hormone receptor interactor 6)
- ZNF281 (zinc finger protein 281)

Set: LPXN
